Organism: Sus scrofa
Source: Gene Ontology annotations
Aspect: biological process
Evidence codes: IBA biological aspect of ancestor; IEA electronic annotation

Genes annotated directly (3):
- IRAK2 (interleukin 1 receptor associated kinase 2): involved in, IBA; IEA
- IL1R1 (interleukin 1 receptor type 1): involved in, IBA; IEA
- IRAK1 (interleukin 1 receptor associated kinase 1): involved in, IBA; IEA

Genes annotated directly: involved in, IEA (14):
EGR1 IL1RAP IL36R IRAK4 MAPK3 MYD88 NFKBIA RELA RPS6KA4 RPS6KA5 ST18 TNIP2 TOLLIP TRAF6

GO term: interleukin-1-mediated signaling pathway
The series of molecular signals initiated by interleukin-1 binding to its receptor on the surface of a target cell, and ending with the regulation of a downstream cellular process, e.g. transcription.
Identifier: GO:0070498
Synonyms: IL-1-mediated signaling pathway; interleukin-1-mediated signalling pathway
Parent terms: is a cytokine-mediated signaling pathway; part of cellular response to interleukin-1
